microRNA set: secretion of lysosomal enzymes (GO:0033299)
Species: Homo sapiens
Database: miEAA, GO Annotations indirect mature

microRNAs (2):
hsa-miR-375-3p, hsa-miR-193a-3p
